GO term: intracellular organelle lumen
Species: Xenopus tropicalis
Database: Gene Ontology annotations
Description: An organelle lumen that is part of an intracellular organelle.
Identifier: GO:0070013
Parent terms: is a organelle lumen; part of intracellular organelle
Child terms with annotated genes: mitochondrial matrix (221); vacuolar lumen (10); endoplasmic reticulum lumen (47); Golgi lumen (6); endosome lumen (1); microbody lumen (18); organelle envelope lumen (44); nuclear lumen (943); cytoplasmic vesicle lumen (6)
Aspect: cellular component
Further genes annotated only to more specific terms: 1277
Evidence codes: IEA electronic annotation

Genes annotated directly: located in, IEA (9):
brca1, ctsf, mettl17, mrps9, nbr1, sumf1, tfam, trap1, tsfm
